# retinitis pigmentosa 12

Organism: Rattus norvegicus
Source: Alliance of Genome Resources disease annotations
Evidence codes: IEA electronic annotation

A retinitis pigmentosa that has material basis in mutation in the CRB1 gene on chromosome 1q31.3.

Associated genes (2):
- Crb1 (crumbs cell polarity complex component 1): implicated via orthology, IEA based on CRB1 (Hsa), Crb1 (Mmu), crb (Dme)
- Crb2 (crumbs cell polarity complex component 2): implicated via orthology, IEA based on crb (Dme)

Identifier: DOID:0110358
Synonyms: retinitis pigmentosa with or without paraarteriolar preservation of retinal pigment epithelium; RP12; RP WITH OR WITHOUT PPRPE; RP WITH OR WITHOUT PRESERVED PARAARTERIOLE RETINAL PIGMENT EPITHELIUM
Parent terms: is a autosomal recessive disease; is a retinitis pigmentosa
